microRNA set: cornification (GO:0070268)
Species: Mus musculus
Database: miEAA, GO Annotations indirect mature

microRNAs (1):
mmu-miR-590-3p
